Sphingomyelin phosphodiesterase (SMPD1)
Therapeutic Target Database, successful target

Gene: SMPD1
Synonyms: Acid sphingomyelinase; aSMase
EC number: EC 3.1.4.12; EC 3.1.4.3
Function: Converts sphingomyelin to ceramide (PubMed:1840600, PubMed:18815062, PubMed:27659707, PubMed:25920558, PubMed:25339683, PubMed:33163980, PubMed:12563314). Exists as two enzymatic forms that arise from alternative trafficking of a single protein precursor, one that is targeted to the endolysosomal compartment, whereas the other is released extracellularly (PubMed:21098024, PubMed:9660788, PubMed:20807762). However, in response to various forms of stress, lysosomal exocytosis may represent a major source of the secretory form (PubMed:20530211, PubMed:12563314, PubMed:20807762, PubMed:9393854, PubMed:22573858). {ECO:0000269|PubMed:12563314, ECO:0000269|PubMed:1840600, ECO:0000269|PubMed:18815062, ECO:0000269|PubMed:20530211, ECO:0000269|PubMed:20807762, ECO:0000269|PubMed:21098024, ECO:0000269|PubMed:22573858, ECO:0000269|PubMed:25339683, ECO:0000269|PubMed:25920558, ECO:0000269|PubMed:27659707, ECO:0000269|PubMed:33163980, ECO:0000269|PubMed:9393854, ECO:0000269|PubMed:9660788, ECO:0000305}.; In the lysosomes, converts sphingomyelin to ceramide (PubMed:20807762, PubMed:21098024). Plays an important role in the export of cholesterol from the intraendolysosomal membranes (PubMed:25339683). Also has phospholipase C activities toward 1,2-diacylglycerolphosphocholine and 1,2-diacylglycerolphosphoglycerol (PubMed:25339683). Modulates stress-induced apoptosis through the production of ceramide (PubMed:8706124). {ECO:0000269|PubMed:20807762, ECO:0000269|PubMed:21098024, ECO:0000269|PubMed:25339683, ECO:0000269|PubMed:8706124}.; When secreted, modulates cell signaling with its ability to reorganize the plasma membrane by converting sphingomyelin to ceramide (PubMed:12563314, PubMed:20807762, PubMed:17303575). Secreted form is increased in response to stress and inflammatory mediators such as IL1B, IFNG or TNF as well as upon infection with bacteria and viruses (PubMed:12563314, PubMed:20807762, PubMed:9393854). Produces the release of ceramide in the outer leaflet of the plasma membrane playing a central role in host defense (PubMed:12563314, PubMed:20807762, PubMed:9393854). Ceramide reorganizes these rafts into larger signaling platforms that are required to internalize P. aeruginosa, induce apoptosis and regulate the cytokine response in infected cells (PubMed:12563314). In wounded cells, the lysosomal form is released extracellularly in the presence of Ca(2+) and promotes endocytosis and plasma membrane repair (PubMed:20530211). {ECO:0000269|PubMed:12563314, ECO:0000269|PubMed:17303575, ECO:0000269|PubMed:20530211, ECO:0000269|PubMed:20807762, ECO:0000269|PubMed:9393854}.; [Sphingomyelin phosphodiesterase, processed form]: This form is generated following cleavage by CASP7 in the extracellular milieu in response to bacterial infection (PubMed:21157428). It shows increased ability to convert sphingomyelin to ceramide and promotes plasma membrane repair (By similarity). Plasma membrane repair by ceramide counteracts the action of gasdermin-D (GSDMD) perforin (PRF1) pores that are formed in response to bacterial infection (By similarity). {ECO:0000250|UniProtKB:Q04519, ECO:0000269|PubMed:21157428}.; (Microbial infection) Secretion is activated by bacteria such as P. aeruginos, N. gonorrhoeae and others, this activation results in the release of ceramide in the outer leaflet of the plasma membrane which facilitates the infection. {ECO:0000269|PubMed:12563314, ECO:0000269|PubMed:9393854, ECO:0000305|PubMed:31155842}.; (Microbial infection) Secretion is activated by human coronaviruses SARS-CoV and SARS-CoV-2 as well as Zaire ebolavirus, this activation results in the release of ceramide in the outer leaflet of the plasma membrane which facilitates the infection. {ECO:0000269|PubMed:22573858, ECO:0000269|PubMed:33163980}.; [Isoform 2]: Lacks residues that bind the cofactor Zn(2+) and has no enzyme activity. {ECO:0000269|PubMed:1840600, ECO:0000305}.; [Isoform 3]: Lacks residues that bind the cofactor Zn(2+) and has no enzyme activity. {ECO:0000269|PubMed:1840600, ECO:0000305}.

Drugs by highest clinical status
Approved: Olipudase alfa
